Organism: Sus scrofa
Source: Gene Ontology annotations
Aspect: molecular function
Evidence codes: IBA biological aspect of ancestor; IEA electronic annotation

Genes annotated directly: enables, IEA (4):
ENPP6, GPCPD1, GDPD1, GDPD3

Genes annotated directly: enables, IBA; IEA (6):
GDPD2, A0A8W4FFL2, GDPD5, GDE1, A0A8W4FKD8, A0A8W4FE58

GO term: glycerophosphodiester phosphodiesterase activity
Catalysis of the reaction: a glycerophosphodiester + H2O = an alcohol + sn-glycerol 3-phosphate.
Identifier: GO:0008889
Parent terms: is a phosphoric diester hydrolase activity
